Organism: Homo sapiens
Source: Harmonizome dataset KEGG Pathways
Set type: pathway
Association: protein-pathway associations from curated pathways
Measurement: association by literature curation

Genes (40):
E2F3 VEGFC MYC CCND1 NRAS MAP2K1 MDM2 E2F2 CDKN2A DAPK1 EGF EGFR THBS1 PGF CDKN1A KRAS MAP2K2 VEGFD DAPK3 TP53 DAPK2 MMP9 BRAF VEGFB FGFR3
RAF1 ERBB2 CDK4 MMP2 RB1 MAPK3 HRAS RASSF1 MMP1 ARAF MAPK1 RPS6KA5 E2F1 CDH1 VEGFA

Set: bladder cancer
A carcinoma that forms in tissues of the bladder.. Bladder carcinoma is a carcinoma arising from the bladder epithelium. Approximately 90% of the bladder carcinomas are transitional cell carcinomas. The remainder are squamous cell carcinomas, adenocarcinomas and small cell neuroendocrine carcinomas.|A carcinoma that arises_from tissues of the bladder.|A carcinoma arising from the bladder epithelium. Approximately 90% of the bladder carcinomas are transitional cell carcinomas. The remainder are squamous cell carcinomas, adenocarcinomas and small cell neuroendocrine carcinomas. (Experimental Factor Ontology, EFO_0000292)
Link: http://www.genome.jp/kegg/pathway/hsa/hsa05219.html
